Organism: Danio rerio
Source: Alliance of Genome Resources disease annotations
Evidence codes: IEA electronic annotation

Associated genes (1):
- ufc1 (ubiquitin-fold modifier conjugating enzyme 1): implicated via orthology, IEA based on UFC1 (Hsa), Ufc1 (Dme)

Disease: neurodevelopmental disorder with spasticity and poor growth
An autosomal recessive intellectual developmental disorder characterized by axial hypotonia, delayed psychomotor development, poor feeding, and failure to thrive with onset in early infancy that has material basis in homozygous mutation in the UFC1 gene on chromosome 1q23.
Identifier: DOID:0070421
Synonyms: NEDSG; UFC1-RELATED CONDITION
Parent terms: is a autosomal recessive intellectual developmental disorder; is a Growth Disorders; is a Muscle Spasticity
